telomere maintenance via telomere lengthening
Bos taurus, Gene Ontology annotations

Any process that contributes to the maintenance of proper telomeric length and structure by affecting and monitoring the activity of telomeric proteins and lengthening the telomeric DNA.

Identifier: GO:0010833
Parent terms: is a telomere maintenance
Child terms with annotated genes: telomere maintenance via telomerase (11)
Aspect: biological process
Evidence codes: IBA biological aspect of ancestor; IEA electronic annotation; ISS sequence or structural similarity

Genes annotated directly (5):
- RAD51 (RAD51 recombinase): involved in, IEA
- STN1 (STN1 subunit of CST complex): involved in, ISS; IBA
- TERF2IP (TERF2 interacting protein): involved in, ISS; IBA; IEA
- CTC1 (CST telomere replication complex component 1): involved in, IBA
- DCLRE1B (DNA cross-link repair 1B): involved in, IEA

Further genes annotated to more specific terms (11):
- PTGES3 (prostaglandin E synthase 3)
- WRAP53 (WD repeat containing antisense to TP53)
- TERT (telomerase reverse transcriptase)
- RAD50 (RAD50 double strand break repair protein)
- XRCC5 (X-ray repair cross complementing 5)
- POT1 (protection of telomeres 1)
- ACD (ACD shelterin complex subunit and telomerase recruitment factor)
- HMBOX1 (homeobox containing 1)
- NHP2 (NHP2 ribonucleoprotein)
- GAR1 (GAR1 ribonucleoprotein)
- TEP1 (telomerase associated protein 1)
